# apical protein localization

Organism: Arabidopsis thaliana
Source: Gene Ontology annotations
Aspect: biological process
Evidence codes: IGI genetic interaction

Any process in which a protein is transported to, or maintained in, apical regions of the cell.

Genes annotated directly (1):
- ENP (Phototropic-responsive NPH3 family protein): acts upstream of or within, IGI with PID PMID:16107478

Identifier: GO:0045176
Synonyms: apical protein localisation; establishment and maintenance of apical protein localization; establishment and maintenance of protein localization in apical part of cell
Parent terms: is a intracellular protein localization
